GO term: cell trailing edge
Species: Macaca mulatta
Database: Gene Ontology annotations
Description: The area of a motile cell opposite to the direction of movement.
Identifier: GO:0031254
Synonyms: back of cell; trailing edge
Parent terms: is a cellular anatomical structure
Child terms with annotated genes: uropod (14); cell trailing edge membrane (2)
Aspect: cellular component
Evidence codes: IEA electronic annotation

Genes annotated directly (1):
- PRICKLE1 (prickle planar cell polarity protein 1): is active in, IEA

Further genes annotated to more specific terms (14):
- BST1 (bone marrow stromal cell antigen 1)
- ICAM2 (intercellular adhesion molecule 2)
- PIP5K1B (phosphatidylinositol-4-phosphate 5-kinase type 1 beta)
- SELPLG (selectin P ligand)
- ICAM5 (intercellular adhesion molecule 5)
- SCIMP (SLP adaptor and CSK interacting membrane protein)
- MSN (moesin)
- FLOT1 (flotillin 1)
- DNM2 (dynamin 2)
- PSTPIP1 (proline-serine-threonine phosphatase interacting protein 1)
- MYH9 (myosin heavy chain 9)
- DNM3 (dynamin 3)
- LOC716527
- FLOT2 (flotillin 2)
